# ZNF256 (zinc finger protein 256)

Organism: Homo sapiens
Source: ChEA3 tissue library, hematopoietic
Content: genes co-expressed with the factor in samples of this tissue

Co-expressed genes (300):
HMGN1P37, PTGES3P4, RPL7L1P9, FAM153A, FAM171B, P2RY12, MIS12, PLAA, CUL2, MS4A5, DPRX, FAM156A, RP11-367J7.4, TOM1L1, EIF2AK3, PIK3C2G, H2AZP5, ZNF296, AC009014.3, CENPBD2P, CRACR2A, RP11-553E24.1, CPEB2, RP11-266I3.9, TNFRSF4,
RP11-509P12.1, PSMC2, ARIH2P1, L3HYPDH, C22orf23, INHBB, PROM1, MAPK1, RP11-497K15.1, PGAP4, FKBP4P1, ADO, FAM228A, SLC5A5, DPRXP4, RP11-334A14.2, TMEM170B, ZNF273, EIF4EP1, ZNF280B, RP1-319M7.2, LRRC61, GDPD4, SUMO2P19, AC096949.1,
RP11-382B18.3, SETDB2, UCK1, CAPN6, OMA1, LCN9, KNOP1P5, MRPL52, RIMBP3B, RP11-15E18.5, RP11-329J18.4, NNT, CD99P1, GAPDHP47, USP16, MTBP, KPNA4, MSRB1P1, EXT2, ZNF770, MBD1, RP11-112J1.3, PLXNB1, IFT52, TOPORS,
TESPA1, TASOR2, GOLGA6L9, MED15, TSEN15, XPNPEP3, RP11-278C7.1, TEX13D, MTND6P5, ARID2, RP11-368P15.2, HIBCH, PWP1, ULK4P2, GLUD1P2, RIMBP3, SUCO, RP11-113K21.1, TMEM101, GTF2B, MTND1P11, L3MBTL2, DAB1, AC005300.5, FASTKD5,
RPL7P9, RP11-578C11.2, ITPA, UNK, RP11-963H4.2, SAMTOR, PRSS8, AC022819.1, RTL10, GAD1, SDR42E1, RP11-730A19.7, G3BP1, MAK16, GIMAP2, CCT6P2, ZNF404, MAML1, MS4A2, RGS1, SLC16A5, RAB33A, ZNF101P2, RP1-39G22.4, HOXA5,
RP11-503N18.5, SKIC8, TAB2, RP11-332E4.1, RP11-188C12.2, PTGES3P1, MED4, TMEM218, METTL6, GLUD1P6, CTD-2110K23.1, ELL3, ZNF90P1, ZNF439, CTD-2006C1.10, GAPT, ACAD11, NBN, GALNT6, PEX3, LL0XNC01-116E7.1, ADH5P3, TP53BP1, SIKE1, RP11-154P18.2,
CIMIP4, ITSN2, ACOT1, CBFB, SUV39H1, LRRC70, SPIRE1, RP11-272G22.2, RP11-226L15.1, RPLP0P7, PAQR6, RORB, BNIP3P25, PDLIM5, SPMIP4, KPNA2, TXNRD3, RP11-446E24.4, ZBTB25, RP11-438J1.1, ANO8, MRE11P1, RCN1, MRPL32, IK,
SOS2, RP11-744K17.8, AC007394.3, POLG2, SNTG2, MYOZ3, RIMKLB, PDPR, RP11-475E11.9, SMIM24, MTX1, SUMO1P2, PPFIA1, PYGL, BNIP3P5, SOD1P2, ST3GAL3, MED23, MTND5P28, SCMH1, RPL23AP53, SINHCAF, RP11-320P11.1, PARD3B, CTC-559E9.6,
NDUFA5P11, CCT5P2, RBBP4P3, TM4SF19-DYNLT2B, LRCH2, PRKG1, CNBD2, PRDM9, CFTR, CACNB2, GPR75, NDUFB5P1, SIGLEC10, CMAHP, ERI3, UGT2B11, KLHL8, ACOT2, MFSD11, MTCYBP21, ACSS1, RPL31P28, STEAP2, EPN3, ZC2HC1A,
DGCR6L, HLF, TTC17, TENT5A, LSG1, TEDDM1, ASB11, CROCCP4, SINHCAFP2, RPLP2P1, AGAP4, IPO11, DPPA3, CRISPLD1, CTC-260E6.12, MAP2K2, AADAT, PDIA3, GPX6, SDHAF1, C1QTNF2, TM2D3, ZFPL1, ABCC4, CDC16,
DCTPP1, SP4, RP11-382N13.4, RP11-499O7.4, GIT2, OSTCP2, AF213884.1, RP11-46I8.4, UGT2B25P, VEGFB, RP11-341N2.5, ADAM5, NEK1, ZDHHC5, COL24A1, RPL29P23, CCDC120, NOXA1, CNP, FAM30C, AC097711.1, RPL9P32, EAPP, MTND4LP5, LL0XNC01-116E7.5,
PDE4B, RP11-371E8.4, TSC22D1, SAA2, TVP23A, FANK1, FRZB, SACK1C, AMMECR1, RP11-697H10.1, MMADHC, FGFBP2, BCKDHB, SPA17, HHEX, IQCF3, LRRC37A, POLR2H, FDX1, SLC7A13, GPR22, EXD2, RP11-94P14.1, DDIT3, RP11-115D7.3
